Disease: Heme Oxygenase 1 Deficiency
Species: Rattus norvegicus
Database: Rat Genome Database disease ontology annotations
Identifier: DOID:9008996
Synonyms: HMOX1D; HMOX1-related condition
Parent terms: is a iron metabolism disease; is a hemolytic anemia; is a Growth Disorders
Evidence codes: ISO sequence orthology

Genes annotated directly (1):
- Hmox1 (heme oxygenase 1): ISO from CTD; ISO from OMIM; ISO from ClinVar PMID:16199547
